C10orf88 (Homo sapiens): relations recorded in curated interaction databases

C10orf88 interacts with AAK1 (BioGRID) [PMID 33961781]; ABI1 (IntAct/BioGRID) [PMID 28514442]; ABI2 (IntAct/BioGRID) [PMID 28514442, 33961781]; ACOX3 (BioGRID) [PMID 33961781]; ACTR3B (BioGRID) [PMID 33961781]; ADSL (BioGRID) [PMID 33961781]; AHCY (IntAct) [PMID 28877994]; ANLN (BioGRID) [PMID 33961781]; AP1B1 (BioGRID) [PMID 33961781]; AP2A2 (BioGRID) [PMID 33961781]; AP2M1 (BioGRID) [PMID 33961781]; AP2S1 (BioGRID) [PMID 33961781]; APOD (BioGRID) [PMID 33961781]; APP (BioGRID) [PMID 21832049]; APPL1 (BioGRID) [PMID 33961781]; ATP5IF1 (BioGRID) [PMID 33961781]; ATP6V0A2 (BioGRID) [PMID 33961781]; BMP2K (BioGRID) [PMID 33961781]; CALCOCO1 (BioGRID) [PMID 33961781]; CASP6 (IntAct) [PMID 32814053]; CCDC91 (IntAct/BioGRID) [PMID 28514442, 33961781]; CHAT (IntAct) [PMID 32814053]; CHUK (BioGRID) [PMID 33961781]; CLINT1 (BioGRID) [PMID 33961781]; CLTA (BioGRID) [PMID 34079125, 35271311].
C10orf88 interacts with CLTC (IntAct/BioGRID/HPRD) [PMID 16169070, 26496610, 28514442, 33961781]; CLTCL1 (BioGRID) [PMID 33961781]; CPPED1 (BioGRID) [PMID 33961781]; CTTN (IntAct) [PMID 28877994]; CYFIP2 (BioGRID) [PMID 33961781]; DBN1 (BioGRID) [PMID 33961781]; DBT (BioGRID) [PMID 33961781]; DCAF6 (IntAct/BioGRID) [PMID 28514442, 33961781]; DENND1A (BioGRID) [PMID 33961781]; DNAJB2 (BioGRID) [PMID 33961781]; DNAJC6 (BioGRID) [PMID 33961781]; DNMBP (BioGRID) [PMID 33961781]; DNPEP (BioGRID) [PMID 33961781]; DOCK11 (IntAct/BioGRID) [PMID 28514442, 33961781]; DOCK9 (IntAct/BioGRID) [PMID 28514442, 33961781]; DYNLL1 (BioGRID) [PMID 33961781]; EDC3 (BioGRID) [PMID 33961781]; EIF4E2 (IntAct/BioGRID) [PMID 28514442]; EPN1 (BioGRID) [PMID 33961781]; EPN3 (BioGRID) [PMID 33961781]; FGFR3 (IntAct) [PMID 32814053]; FXR1 (BioGRID) [PMID 33961781]; GAK (BioGRID) [PMID 33961781]; GDI2 (IntAct/BioGRID) [PMID 28514442, 33961781]; GIGYF2 (IntAct/BioGRID) [PMID 28514442].
C10orf88 interacts with GSN (IntAct) [PMID 32814053]; GSTO2 (IntAct/BioGRID) [PMID 28514442, 33961781]; GTSE1 (BioGRID) [PMID 33961781]; GTSF1 (BioGRID) [PMID 33961781]; GULP1 (BioGRID) [PMID 33961781]; HDDC3 (BioGRID) [PMID 33961781]; HIP1 (BioGRID) [PMID 33961781]; HIP1R (BioGRID) [PMID 33961781]; HNRNPA1L2 (BioGRID) [PMID 33961781]; HSF2BP (IntAct/BioGRID) [PMID 32296183]; IMMT (IntAct/BioGRID/HPRD) [PMID 16169070]; IMPACT (BioGRID) [PMID 33961781]; KIDINS220 (BioGRID) [PMID 33961781]; KIF2C (BioGRID) [PMID 33961781]; KLHL15 (IntAct/BioGRID) [PMID 28514442, 33961781]; LILRB4 (IntAct/BioGRID) [PMID 28514442, 33961781]; LNX1 (IntAct/BioGRID) [PMID 32296183]; LNX2 (IntAct/BioGRID) [PMID 21516116, 29892012, 31515488]; MAP2K5 (IntAct/BioGRID) [PMID 28514442, 33961781]; MAPK1 (BioGRID) [PMID 33961781]; MAPK3 (BioGRID) [PMID 33961781]; MEOX2 (BioGRID) [PMID 32296183]; MTPAP (BioGRID) [PMID 33961781]; MYO6 (IntAct/BioGRID) [PMID 29467281]; NAPA (IntAct) [PMID 28877994].
C10orf88 interacts with NAPG (IntAct) [PMID 28877994]; NCKAP1 (IntAct/BioGRID) [PMID 28514442, 33961781]; NEDD1 (IntAct/BioGRID) [PMID 26496610, 28514442, 33961781]; NELL1 (IntAct/BioGRID) [PMID 28514442]; NMD3 (BioGRID) [PMID 33961781]; NT5C2 (BioGRID) [PMID 33961781]; NUMB (BioGRID) [PMID 33961781]; NUMBL (BioGRID) [PMID 33961781]; NUP155 (BioGRID) [PMID 33961781]; OFD1 (IntAct/BioGRID) [PMID 26638075]; PBK (BioGRID) [PMID 33961781]; PHC1 (BioGRID) [PMID 33961781]; PHGDH (IntAct) [PMID 28877994]; PICALM (BioGRID) [PMID 33961781]; PIK3C2A (BioGRID) [PMID 33961781]; PKNOX2 (IntAct/BioGRID) [PMID 32296183]; PKP3 (BioGRID) [PMID 33961781]; PLEKHA7 (IntAct) [PMID 28877994]; PLEKHO1 (IntAct/BioGRID) [PMID 18230642, 18624398]; POLD2 (BioGRID) [PMID 33961781]; POLRMT (BioGRID) [PMID 33961781]; PPP2CA (BioGRID) [PMID 33961781]; PRKN (BioGRID) [PMID 35256949]; RALBP1 (BioGRID) [PMID 33961781]; RAN (IntAct) [PMID 32814053].
C10orf88 interacts with RBM47 (BioGRID) [PMID 33961781]; REPS1 (BioGRID) [PMID 33961781]; RFX1 (BioGRID) [PMID 33961781]; RFX2 (BioGRID) [PMID 33961781]; RPN1 (IntAct) [PMID 28877994]; RPRD1B (IntAct) [PMID 28877994]; RPSA (IntAct) [PMID 28877994]; RRBP1 (IntAct) [PMID 28877994]; RSPRY1 (IntAct) [PMID 28877994]; S100A2 (BioGRID) [PMID 33961781]; SAFB (IntAct) [PMID 28877994]; SDC4 (IntAct) [PMID 28877994]; SEC13 (IntAct) [PMID 28877994]; SEC23A (IntAct) [PMID 28877994]; SEC23B (IntAct) [PMID 28877994]; SEC24C (IntAct) [PMID 28877994]; SEH1L (IntAct) [PMID 28877994]; SEMA7A (IntAct) [PMID 28877994]; SEPHS1 (IntAct) [PMID 28877994]; SEPTIN2 (IntAct) [PMID 28877994]; SEPTIN7 (IntAct) [PMID 28877994]; SERPINH1 (IntAct) [PMID 28877994]; SET (IntAct) [PMID 28877994]; SETD1A (IntAct) [PMID 28877994]; SF1 (IntAct) [PMID 28877994].
C10orf88 interacts with SFPQ (IntAct) [PMID 28877994]; SGF29 (IntAct) [PMID 28877994]; SGTA (IntAct) [PMID 28877994]; SH3GL1 (IntAct) [PMID 28877994]; SH3KBP1 (IntAct) [PMID 28877994]; SHKBP1 (IntAct) [PMID 28877994]; SHPK (BioGRID) [PMID 33961781]; SIPA1L3 (IntAct) [PMID 28877994]; SLBP (IntAct) [PMID 28877994]; SMN1 (IntAct) [PMID 28877994]; SMN2 (IntAct) [PMID 28877994]; SMTN (IntAct) [PMID 28877994]; SNRNP70 (IntAct) [PMID 28877994]; SNW1 (IntAct) [PMID 28877994]; SNX30 (BioGRID) [PMID 33961781]; SNX4 (BioGRID) [PMID 33961781]; SNX9 (IntAct) [PMID 28877994]; SORBS1 (IntAct) [PMID 28877994]; SORBS2 (IntAct) [PMID 28877994]; SPINT1 (IntAct) [PMID 28877994]; SPTAN1 (IntAct) [PMID 28877994]; SPTBN1 (IntAct) [PMID 28877994]; SQSTM1 (IntAct) [PMID 28877994]; SRC (IntAct) [PMID 28877994]; SRRM2 (IntAct) [PMID 28877994].
C10orf88 interacts with SRRT (IntAct) [PMID 28877994]; SSR1 (IntAct) [PMID 28877994]; SSX3 (BioGRID) [PMID 33961781]; STAMBP (BioGRID) [PMID 33961781]; STAMBPL1 (BioGRID) [PMID 33961781]; STOML2 (IntAct) [PMID 28877994]; STON2 (IntAct) [PMID 28877994]; SYNJ1 (BioGRID) [PMID 33961781]; TINF2 (IntAct/BioGRID) [PMID 28514442, 33961781]; TNRC6B (BioGRID) [PMID 29395067]; TNRC6C (BioGRID) [PMID 29395067]; TPP2 (BioGRID) [PMID 33961781]; TRIM55 (IntAct/BioGRID) [PMID 31391242]; TRIM63 (IntAct/BioGRID) [PMID 31391242]; UBA5 (BioGRID) [PMID 33961781]; VTI1B (BioGRID) [PMID 33961781]; WAPL (BioGRID) [PMID 33961781].